fatty acid alpha-oxidation
Sus scrofa, Gene Ontology annotations

A metabolic pathway by which 3-methyl branched fatty acids are degraded. These compounds are not degraded by the normal peroxisomal beta-oxidation pathway, because the 3-methyl blocks the dehydrogenation of the hydroxyl group by hydroxyacyl-CoA dehydrogenase. The 3-methyl branched fatty acid is converted in several steps to pristenic acid, which can then feed into the beta-oxidative pathway.

Identifier: GO:0001561
Parent terms: is a fatty acid catabolic process; is a fatty acid oxidation
Aspect: biological process
Evidence codes: IBA biological aspect of ancestor; IEA electronic annotation

Genes annotated directly (3):
- HACL1 (2-hydroxyacyl-CoA lyase 1): involved in, IBA; IEA
- HAO1 (hydroxyacid oxidase 1): involved in, IEA
- PHYH (phytanoyl-CoA 2-hydroxylase): involved in, IEA; IBA
